Organism: Saccharomyces cerevisiae S288C
Source: Saccharomyces Genome Database phenotype annotations

Genes whose perturbation gives this phenotype (1):
- SIR2 (NAD-dependent histone deacetylase SIR2): null, classical genetics PMID:26329457

Phenotype: ionic stress resistance: decreased (caesium(1+))
Parent terms: is a ionic stress resistance: decreased
